# PMC7350596-12864 2020 6848 MOESM1 ESM.docx-0-EPHB2 EPHB2

Organism: Homo sapiens
Source: Enrichr library Rummagene kinases
Set type: gene sets mined from supplementary tables of open-access papers
Resource: https://rummagene.com/

Genes (36):
ERBB2, ERBB3, ERBB4, ERBIN, ERCC1, ERCC2, ERCC3, ERCC4, ERCC5, ETV1, ETV4, EWSR1, EXT1, EXT2, EZH2, FANCA, FANCC, FANCD2, FANCE, FANCF, FANCG, FANCL, FANCM, FAT1, FBXW7,
FGFR1, FGFR2, FGFR3, FGFR4, FH, FLCN, FLT1, FLT3, FLT4, FOXA1, FOXP1

Study: PMC7350596
